# transmembrane protein transporter activity

Organism: Macaca mulatta
Source: Gene Ontology annotations
Aspect: molecular function
Evidence codes: IBA biological aspect of ancestor; IEA electronic annotation

Enables the transfer of a protein from one side of a membrane to the other.

Genes annotated directly (9):
- SEC61A1 (SEC61 translocon subunit alpha 1): enables, IBA
- SEC61G (SEC61 translocon subunit gamma): enables, IEA; IBA
- SEC62 (SEC62 homolog, preprotein translocation factor): enables, IBA
- TIMM17A (translocase of inner mitochondrial membrane 17A): enables, IEA | contributes to, IBA
- TIMM17B (translocase of inner mitochondrial membrane 17B): enables, IEA | contributes to, IBA
- TIMM23 (translocase of inner mitochondrial membrane 23): enables, IBA; IEA
- TOMM40 (translocase of outer mitochondrial membrane 40): enables, IEA; IBA
- TOMM40L (translocase of outer mitochondrial membrane 40 like): enables, IEA; IBA
- TOMM70 (translocase of outer mitochondrial membrane 70): contributes to, IBA

Genes annotated directly: enables, IEA (6):
- PEX13 (peroxisomal biogenesis factor 13)
- ABCA1 (ATP binding cassette subfamily A member 1)
- TIMM22 (translocase of inner mitochondrial membrane 22)
- PEX14 (peroxisomal biogenesis factor 14)
- BLOC1S3 (biogenesis of lysosomal organelles complex 1 subunit 3)
- TMED10 (transmembrane p24 trafficking protein 10)

Identifier: GO:0008320
Synonyms: protein transmembrane transporter activity
Parent terms: is a macromolecule transmembrane transporter activity; is a protein transporter activity
